Organism: Bos taurus
Source: Gene Ontology annotations
Aspect: molecular function
Evidence codes: IBA biological aspect of ancestor; IDA direct assay; IEA electronic annotation; ISS sequence or structural similarity

Genes annotated directly (3):
- CYC1 (cytochrome c1): enables, IEA; ISS; IBA
- CYTB (cytochrome b): enables, IDA PMID:1327781; IEA
- UQCRFS1: enables, IEA; ISS

GO term: quinol-cytochrome-c reductase activity
Enables the transfer of a solute or solutes from one side of a membrane to the other according to the reaction: a quinol + 2 Fe(III)-cytochrome c = a quinone + 2 Fe(II)-cytochrome c + 2 H+(out).
Identifier: GO:0008121
Parent terms: is a electron transfer activity; is a proton transmembrane transporter activity; is a oxidoreduction-driven active transmembrane transporter activity; is a oxidoreductase activity, acting on diphenols and related substances as donors; is a active monoatomic ion transmembrane transporter activity
